Cancer stem cell, Undefined, Oral Squamous Cell Carcinoma
Homo sapiens, CellMarker 2.0

Papers: The utility of CD44, CD117 and CD133 in identification of cancer stem cells (CSC) in oral squamous cell carcinomas (OSCC). Romanian journal of morphology and embryology = Revue roumaine de morphologie et embryologie 2011 (PMID 22119814) | Aldehyde dehydrogenase activity is a cancer stem cell marker of tongue squamous cell carcinoma. Molecular medicine reports 2012 (PMID 22307065) | Nestin as a marker of cancer stem cells. Cancer science 2015 (PMID 25940879)
Tissue: Undefined
Condition: Oral Squamous Cell Carcinoma

Marker genes (8):
- ABCG2 (ATP binding cassette subfamily G member 2 (JR blood group)): review (PMID 25940879)
- ALDH: experiment (PMID 22307065)
- NANOG (Nanog homeobox): review (PMID 25940879)
- POU5F1 (POU class 5 homeobox 1): reported as OCT4; review (PMID 25940879)
- PROM1 (prominin 1): reported as CD133; review (PMID 25940879)
- CD44 (CD44 molecule (IN blood group)): experiment (PMID 22119814)
- Nestin: review (PMID 25940879)
- KIT (KIT proto-oncogene, receptor tyrosine kinase): reported as CD117; review (PMID 25940879)
